Organism: Mus musculus
Source: CellMarker 2.0
Tissue: Embryo
Condition: normal

Marker genes (10):
- Alkaline phosphatase: experiment (PMID 16761728)
- E-cadherin: review (PMID 34928315)
- Fut4 (fucosyltransferase 4): reported as SSEA-1; experiment (PMID 16761728)
- Nanog (Nanog homeobox): experiment (PMID 34561439)
- Pou5f1 (POU domain, class 5, transcription factor 1): reported as Oct4; experiment (PMID 16761728, 34561439)
- SSEA-3: experiment (PMID 16761728)
- SSEA-4: experiment (PMID 16761728)
- SSEA-5: review (PMID 34928315)
- TRA-1-60: experiment (PMID 16761728)
- TRA1-60: review (PMID 34928315)

Cell type: Pluripotent stem cell, Embryo
Cell Ontology: CL:0002248
Papers: Staining embryonic stem cells using monoclonal antibodies to stage-specific embryonic antigens. Methods in molecular biology (Clifton, N.J.) 2006 (PMID 16761728) | High-throughput RNA sequencing of paraformaldehyde-fixed single cell. Nature communications 2021 (PMID 34561439) | Modeling human yolk sac hematopoiesis with pluripotent stem cells. The Journal of experimental medicine 2021 (PMID 34928315)
